GO term: negative regulation of appetite by leptin-mediated signaling pathway
Species: Mus musculus
Database: Gene Ontology annotations
Description: The series of molecular signals initiated by leptin binding to its receptor on the surface of a cell, which reduces appetite, the desire or physical craving for food.
Identifier: GO:0038108
Synonyms: inhibition of appetite by leptin signaling; negative regulation of appetite by leptin-mediated signalling pathway; reduction of appetite by leptin-mediated signaling; suppression of appetite by leptin-mediated signaling pathway
Parent terms: is a negative regulation of appetite; is a leptin-mediated signaling pathway
Aspect: biological process
Evidence codes: IBA biological aspect of ancestor; IEA electronic annotation; IMP mutant phenotype; ISO sequence orthology; ISS sequence or structural similarity

Genes annotated directly (4):
- Bbs2 (Bardet-Biedl syndrome 2): involved in, IMP PMID:19150989
- Bbs4 (Bardet-Biedl syndrome 4): involved in, IMP PMID:19150989
- Lep (leptin): involved in, ISS; IBA; ISO; IEA
- Mkks (McKusick-Kaufman syndrome): involved in, IMP PMID:19150989
